multicentric Castleman disease
Rattus norvegicus, Rat Genome Database disease ontology annotations

A Castleman disease characterized by systemic inflammatory symptoms, polyclonal lymphoproliferation, cytopenias, and multiple organ system dysfunction caused by a cytokine storm often including interleukin-6.

Identifier: DOID:0111152
Synonyms: HHV-8-associated multicentric Castleman disease; HHV8 Multicentric Castleman Disease; Idiopathic multicentric Castleman's disease; KSHV-Associated Multicentric Castleman Disease; KSHV Muticentric Castleman Disease; MCD
Parent terms: is a Castleman disease
Evidence codes: ISO sequence orthology; ISS sequence or structural similarity

Genes annotated directly (3):
- Ar (androgen receptor): ISO from ClinVar PMID:28492532
- Cabin1 (calcineurin binding protein 1): ISS from MouseDO
- Runx1 (RUNX family transcription factor 1): ISO from ClinVar PMID:25741868

Genes annotated directly: ISO from ClinVar (4):
- Mpeg1 (macrophage expressed 1)
- Arid2 (AT-rich interaction domain 2)
- Kmt2b (lysine methyltransferase 2B)
- Tcf3 (transcription factor 3)
